# KCNB1

Organism: Homo sapiens
Source: miEAA, miRTarBase mature

microRNAs (74):
hsa-let-7a-2-3p, hsa-let-7g-3p, hsa-let-7i-3p, hsa-miR-106a-5p, hsa-miR-106b-5p, hsa-miR-1250-3p, hsa-miR-1277-5p, hsa-miR-129-1-3p, hsa-miR-129-2-3p, hsa-miR-1305, hsa-miR-130a-3p, hsa-miR-130b-3p, hsa-miR-147a, hsa-miR-153-5p, hsa-miR-17-5p, hsa-miR-190a-3p, hsa-miR-20a-5p, hsa-miR-20b-5p, hsa-miR-210-3p, hsa-miR-301a-3p, hsa-miR-301b-3p, hsa-miR-302c-3p, hsa-miR-3117-5p, hsa-miR-3145-5p, hsa-miR-3153,
hsa-miR-329-3p, hsa-miR-3609, hsa-miR-3613-3p, hsa-miR-362-3p, hsa-miR-3666, hsa-miR-3941, hsa-miR-4295, hsa-miR-4473, hsa-miR-454-3p, hsa-miR-4639-5p, hsa-miR-4668-5p, hsa-miR-4696, hsa-miR-4796-3p, hsa-miR-5011-5p, hsa-miR-512-3p, hsa-miR-514a-3p, hsa-miR-514b-3p, hsa-miR-519a-3p, hsa-miR-519b-3p, hsa-miR-519c-3p, hsa-miR-519d-3p, hsa-miR-520f-3p, hsa-miR-526b-3p, hsa-miR-548aa, hsa-miR-548ah-5p,
hsa-miR-548ap-3p, hsa-miR-548c-3p, hsa-miR-548t-3p, hsa-miR-552-5p, hsa-miR-5580-3p, hsa-miR-5589-3p, hsa-miR-5695, hsa-miR-570-3p, hsa-miR-574-5p, hsa-miR-582-5p, hsa-miR-603, hsa-miR-6505-5p, hsa-miR-6733-5p, hsa-miR-6739-5p, hsa-miR-6776-3p, hsa-miR-6818-5p, hsa-miR-6832-3p, hsa-miR-6867-5p, hsa-miR-6871-5p, hsa-miR-7-1-3p, hsa-miR-7-2-3p, hsa-miR-7850-5p, hsa-miR-8485, hsa-miR-93-5p
